SUPT6H
Homo sapiens, miEAA, miRTarBase mature

microRNAs (4):
- hsa-miR-10a-5p
- hsa-miR-125b-5p
- hsa-miR-615-3p
- hsa-miR-652-3p
